nitrate assimilation
Aspergillus nidulans FGSC A4, Gene Ontology annotations

The nitrogen metabolic process that encompasses the uptake of nitrate from the environment and reduction to ammonia, and results in the incorporation of nitrogen derived from nitrate into cellular substances.

Identifier: GO:0042128
Parent terms: is a nitrate metabolic process; is a nitrogen cycle metabolic process
Aspect: biological process
Evidence codes: IEA electronic annotation

Genes annotated directly (3):
- areA (nitrogen-responsive transcriptional regulator areA): involved in, IEA
- niaD (nitrate reductase niaD): involved in, IEA
- niiA (nitrite reductase niiA): involved in, IEA
